# RNA guanylyltransferase activity

Organism: Rattus norvegicus
Source: Gene Ontology annotations
Aspect: molecular function
Evidence codes: IEA electronic annotation; ISO sequence orthology

Catalysis of the posttranscriptional addition of a guanyl residue to the 5' end of an RNA molecule.

Genes annotated directly (1):
- Rngtt (RNA guanylyltransferase and 5'-phosphatase): enables, IEA; ISO

Further genes annotated to more specific terms (1):
Thg1l

Identifier: GO:0008192
Parent terms: is a guanylyltransferase activity; is a catalytic activity, acting on RNA
Child terms with annotated genes: mRNA guanylyltransferase activity (1); tRNA guanylyltransferase activity (1)
